Gene list: phospholipid transporter activity (GO:0005548)
Species: Drosophila melanogaster
Database: FlyEnrichr library GO Molecular Function 2018
Set type: genes annotated to a Gene Ontology molecular function

Genes (20):
- CG9981 (uncharacterized protein)
- CG30392 (uncharacterized protein)
- ScpX (Sterol carrier protein X-related thiolase)
- rdgBbeta (rdgBbeta)
- CG33298 (uncharacterized protein)
- CG4301 (uncharacterized protein)
- Cdc50 (Cell division cycle 50)
- slmo (slowmo)
- CG9084 (uncharacterized protein)
- scramb1 (scramblase 1)
- scramb2 (scramblase 2)
- rdgB (retinal degeneration B)
- vib (vibrator)
- cert (ceramide transfer protein)
- ATP8A (ATPase 8A)
- Mtp (Microsomal triacylglycerol transfer protein)
- prel (preli-like)
- CG6299 (uncharacterized protein)
- CG31729 (uncharacterized protein)
- ATP8B (ATPase 8B)
